Structure: P10.aaa
Species: Caenorhabditis elegans
Database: Alliance of Genome Resources curated wild-type expression
Description: post-embryonic cell of pedigree P10.aaa
Identifier: WBbt:0007212
Parent terms: is a post-embryonic cell

Genes expressed here (2):
- mab-5 (Homeobox protein mab-5): (Nematoda Life Stage, immunohistochemistry) PMID:8103754
- pag-3 (Zinc finger protein GFI1 homolog pag-3): (Nematoda Life Stage, in situ reporter) PMID:9169852; (Nematoda Life Stage, immunohistochemistry) PMID:11923211
